ASXL2 (ASXL transcriptional regulator 2)
Homo sapiens, TransmiR v3, ChIP-seq

Level 1: binding at a predicted promoter (39):
- hsa-mir-2467
- hsa-mir-26b
- hsa-mir-4999
- hsa-mir-568
- hsa-mir-3140
- hsa-mir-6515
- hsa-mir-671
- hsa-mir-30e
- hsa-mir-640
- hsa-mir-325
- hsa-mir-3198-2
- hsa-mir-4441
- hsa-mir-5586
- hsa-mir-30c-1
- hsa-mir-6073
- hsa-mir-6721
- hsa-mir-12136
- hsa-mir-6883
- hsa-mir-4440
- hsa-mir-4738
- hsa-mir-3202-1
- hsa-mir-4746
- hsa-mir-3913-1
- hsa-mir-1244-1
- hsa-mir-3124
- hsa-mir-6736
- hsa-mir-6842
- hsa-mir-4733
- hsa-mir-339
- hsa-mir-4768
- hsa-mir-384
- hsa-mir-659
- hsa-mir-6800
- hsa-mir-629
- hsa-mir-6084
- hsa-mir-4687
- hsa-mir-8485
- hsa-mir-6810
- hsa-mir-3913-2

Level 2: binding at a promoter supported by high-throughput data (109):
- hsa-let-7a-1
- hsa-let-7d
- hsa-let-7f-1
- hsa-mir-101-2
- hsa-mir-103a-2
- hsa-mir-1236
- hsa-mir-1255b-2
- hsa-mir-128-1
- hsa-mir-1290
- hsa-mir-1292
- hsa-mir-1294
- hsa-mir-1307
- hsa-mir-148b
- hsa-mir-1914
- hsa-mir-210
- hsa-mir-22
- hsa-mir-301a
- hsa-mir-3130-2
- hsa-mir-3158-1
- hsa-mir-3162
- hsa-mir-3163
- hsa-mir-3176
- hsa-mir-3181
- hsa-mir-3607
- hsa-mir-3611
- hsa-mir-3652
- hsa-mir-3654
- hsa-mir-3679
- hsa-mir-3909
- hsa-mir-3922
- hsa-mir-3940
- hsa-mir-4258
- hsa-mir-4438
- hsa-mir-4479
- hsa-mir-4517
- hsa-mir-4525
- hsa-mir-454
- hsa-mir-4642
- hsa-mir-4646
- hsa-mir-4651
- hsa-mir-4677
- hsa-mir-4690
- hsa-mir-4691
- hsa-mir-4695
- hsa-mir-4730
- hsa-mir-4743
- hsa-mir-4745
- hsa-mir-4748
- hsa-mir-4749
- hsa-mir-4750
- hsa-mir-4753
- hsa-mir-4755
- hsa-mir-4793
- hsa-mir-4796
- hsa-mir-4800
- hsa-mir-484
- hsa-mir-5088
- hsa-mir-5187
- hsa-mir-548aw
- hsa-mir-548d-1
- hsa-mir-555
- hsa-mir-5587
- hsa-mir-5682
- hsa-mir-571
- hsa-mir-578
- hsa-mir-6125
- hsa-mir-6133
- hsa-mir-637
- hsa-mir-638
- hsa-mir-641
- hsa-mir-647
- hsa-mir-648
- hsa-mir-6506
- hsa-mir-658
- hsa-mir-6726
- hsa-mir-6729
- hsa-mir-6735
- hsa-mir-6747
- hsa-mir-6751
- hsa-mir-6755
- hsa-mir-6762
- hsa-mir-6766
- hsa-mir-6769a
- hsa-mir-6785
- hsa-mir-6786
- hsa-mir-6791
- hsa-mir-6793
- hsa-mir-6797
- hsa-mir-6799
- hsa-mir-6801
- hsa-mir-6806
- hsa-mir-6819
- hsa-mir-6825
- hsa-mir-6833
- hsa-mir-6834
- hsa-mir-6851
- hsa-mir-6857
- hsa-mir-6862-2
- hsa-mir-6873
- hsa-mir-6877
- hsa-mir-6878
- hsa-mir-6889
- hsa-mir-7106
- hsa-mir-7113
- hsa-mir-766
- hsa-mir-769
- hsa-mir-7976
- hsa-mir-933
- hsa-mir-943
